Curated Gene Ontology annotations of one organism
Evidence codes: IDA direct assay

oxidoreductase activity, acting on diphenols and related substances as donors, oxygen as acceptor (molecular function, GO:0016682)
- R4JRR8 (laccase): enables, IDA PMID:25825077

Organism: Cerrena sp. HYB07
